Organism: Homo sapiens
Source: Enrichr library CellMarker Augmented 2021
Set type: marker genes of a cell type
Resource: http://biocc.hrbmu.edu.cn/CellMarker/

Genes (99):
HBB LMO2 TM6SF1 GNG11 PTCRA LOXHD1 HBA2 DYTN FLI1 CLDN5 HEMGN HBD CSF3R GYPC VWF LY6G6E CLEC12A CPA3 PADI4 CETP FPR1 PECAM1 CD93 SLFN14 MPP1
F13A1 PTP4A2P2 NFE2 GFI1B TREML1 ITGB3 ALAS2 STARD8 P2RX1 SELP CLEC1B TAL1 TLR4 ACRBP RGS18 P2RY13 LY6G6F HBM NAT8B ZEB2 PPBP CMTM5 TUBB1 CXCR2P1 TYROBP
HBA1 MS4A6A DYSF LILRA1 FCGR2A TRIM58 CD34 TRPC2 DEFA1 PTGS1 SPTA1 PF4V1 FCGR3B AKAP19 AHSP FCER1G STAB1 MYCT1 PEAR1 MYL4 ITGA2B GATA1 SHE LYL1 MMRN1
GIMAP6 OR2W3 SCARF1 GMPR IRAK3 GP9 P2RY12 CLEC9A ESAM CABP5 LGALS12 CSF2RB ERG FCN1 PF4 GAB3 GIMAP8 CD36 LRRC32 MNDA FES HK3 FCER1A PLVAP

Set: Megakaryocyte:Umbilical Cord Blood
